# nuclear mRNA surveillance (GO:0071028)

Organism: Caenorhabditis elegans
Source: WormEnrichr library GO Biological Process AutoRIF
Set type: genes linked to the term through PubMed papers that mention both

Genes (16):
atf-6, disl-2, exos-3, lig-4, noah-2, pek-1, rde-1, rde-10, rde-11, rde-12, rrf-1, rsd-6, sfa-1, smg-1, smg-4, smg-6
